# adenosine 5'-(hexahydrogen pentaphosphate) catabolic process

Organism: Candida parapsilosis CDC317
Source: Gene Ontology annotations
Aspect: biological process
Evidence codes: IEA electronic annotation

The chemical reactions and pathways resulting in the breakdown of adenosine 5'-(hexahydrogen pentaphosphate).

Genes annotated directly (1):
- CPAR2_100420 (polyphosphatase): acts upstream of or within, IEA

Identifier: GO:1901911
Synonyms: adenosine 5'-(hexahydrogen pentaphosphate) breakdown; adenosine 5'-(hexahydrogen pentaphosphate) catabolism; adenosine 5'-(hexahydrogen pentaphosphate) degradation
Parent terms: is a purine ribonucleotide catabolic process
